Set: Interleukin-7 signaling
Species: Homo sapiens
Database: Harmonizome dataset Reactome Pathways 2024
Link: https://reactome.org/PathwayBrowser/#/R-HSA-1266695
Set type: pathway
Association: protein-pathway associations from curated pathways
Measurement: association by literature curation

Genes (25):
- HGF (hepatocyte growth factor)
- IL7R (interleukin 7 receptor)
- IRS2 (insulin receptor substrate 2)
- PIK3R2 (phosphoinositide-3-kinase regulatory subunit 2)
- RAG2 (recombination activating 2)
- H3C8 (H3 clustered histone 8)
- BRWD1 (bromodomain and WD repeat domain containing 1)
- IL7 (interleukin 7)
- RAG1 (recombination activating 1)
- STAT5A (signal transducer and activator of transcription 5A)
- JAK3 (Janus kinase 3)
- SOCS1 (suppressor of cytokine signaling 1)
- STAT3 (signal transducer and activator of transcription 3)
- PIK3R1 (phosphoinositide-3-kinase regulatory subunit 1)
- CRLF2 (cytokine receptor like factor 2)
- H3C15 (H3 clustered histone 15)
- IRS1 (insulin receptor substrate 1)
- STAT5B (signal transducer and activator of transcription 5B)
- SMARCA4 (SWI/SNF related BAF chromatin remodeling complex subunit ATPase 4)
- IL2RG (interleukin 2 receptor subunit gamma)
- TSLP (thymic stromal lymphopoietin)
- PIK3R3 (phosphoinositide-3-kinase regulatory subunit 3)
- JAK1 (Janus kinase 1)
- SOCS2 (suppressor of cytokine signaling 2)
- CISH (cytokine inducible SH2 containing protein)
